Organism: Homo sapiens
Source: DIANA-TarBase v9

Genes raised by the microRNA, by Western Blot (1):
BCL2

Targets supported by AGO-IP (180):
VPS37C, BAIAP2L1, UBE2D3, SCRN1, IFI27L1, ORMDL1, RAB1A, BLCAP, GTF2H1, KIFAP3, SFXN4, IER5, RAB35, PFN2, GGCT, CAPZA2, RNF181, RNF220, ATF3, XYLT2, SEC11C, UBE2T, OCIAD2, ACYP1, LETM2,
SENP2, CBX1, ZNF428, METTL5, NT5C, KRT16, PNMA1, FGFR1, C9orf78, STX6, CEP20, EIF4E2, UBE2J2, SKP2, DEXI, AAGAB, TMEM51, TDG, PWP1, NOPCHAP1, ADPGK, PICALM, HINT2, EPCAM, RAD51,
RIDA, CDC23, DUSP22, CRYZ, HIBCH, ANXA3, DUSP14, OPTN, BCCIP, STOML2, NAE1, TMEM39B, ALG5, IVNS1ABP, TOMM22, UCHL3, SEH1L, PIGC, FMC1, GABARAPL1, POLD3, GLRX5, ZNF212, PDRG1, KCMF1,
TBC1D7, MRPL47, DNAJC7, FKBP1A, LSM6, GLOD4, MVK, NUP37, INO80C, NDRG3, NPTN, TPD52L1, MNAT1, TMPRSS2, HNRNPA0, B4GAT1, ZNG1A, APTX, EIF3E, RPRD1B, RPS19BP1, TNFAIP1, CLSTN1, LTA4H, ZFAND3,
PHF10, CHMP1B, MRPS17, NDUFA10, NDUFA5, PSAP, BNIP3L, PJA1, MTIF2, TMEM41B, TIMM9, CHMP2A, NDST1, CRLF3, ZMYM2, ARPC5L, KLC1, SMYD2, CHURC1, CAVIN1, PSMG4, UPP1, SELENOH, PSMD7, UBXN1,
DPM1, F2RL1, RBM17, VBP1, PSMD13, NEFH, SNAI2, P3H2, TUSC1, TMEM126A, SLC25A4, GTF3C6, CDV3, BOD1, DENR, LYPLA2, ELOVL5, GTF2A2, OSBPL1A, GRSF1, VDAC2, RPA2, RAB31, RAN, PSME2,
PARL, ECSIT, TFG, EWSR1, MT1B, TRAPPC2L, SMPD4, ATP9A, GAR1, ZNG1E, DCAF13, MRPS23, HSD17B7, C5orf15, HPF1, MRPS33, ITPK1, RRAGA, NGDN, EED, ACP6, C5orf22, INSIG2, MAP2K1, COPS5,
RBX1, DNAJB9, CYB5A, PSMG1, PWP2

Targets supported by AGO-IP, HITS-CLIP (41):
- ACTR3 (actin related protein 3)
- AKAP9 (A-kinase anchoring protein 9)
- ALDH9A1 (aldehyde dehydrogenase 9 family member A1)
- AREG (amphiregulin)
- ATL3 (atlastin GTPase 3)
- AXL (AXL receptor tyrosine kinase)
- CAMTA1 (calmodulin binding transcription activator 1)
- CEMIP2 (cell migration inducing hyaluronidase 2)
- CIRBP (cold inducible RNA binding protein)
- CSNK1A1 (casein kinase 1 alpha 1)
- CTTN (cortactin)
- DDB1 (damage specific DNA binding protein 1)
- EPRS1 (glutamyl-prolyl-tRNA synthetase 1)
- FKBP9 (FKBP prolyl isomerase 9)
- GIPC1 (GIPC PDZ domain containing family member 1)
- MRPS14 (mitochondrial ribosomal protein S14)
- MTA2 (metastasis associated 1 family member 2)
- NPEPPS (aminopeptidase puromycin sensitive)
- PHF5A (PHD finger protein 5A)
- PHLDB2 (pleckstrin homology like domain family B member 2)
- PLK2 (polo like kinase 2)
- PODXL (podocalyxin like)
- POLE4 (DNA polymerase epsilon 4, accessory subunit)
- PRMT1 (protein arginine methyltransferase 1)
- PRPS1 (phosphoribosyl pyrophosphate synthetase 1)
- PTP4A2 (protein tyrosine phosphatase 4A2)
- RNF114 (ring finger protein 114)
- ROCK1 (Rho associated coiled-coil containing protein kinase 1)
- RPF2 (ribosome production factor 2 homolog)
- SEPTIN2 (septin 2)
- SETD3 (SET domain containing 3, actin N3(tau)-histidine methyltransferase)
- SNW1 (SNW domain containing 1)
- TCEAL4 (transcription elongation factor A like 4)
- TIAL1 (TIA1 cytotoxic granule associated RNA binding protein like 1)
- TP53BP1 (tumor protein p53 binding protein 1)
- TRA2B (transformer 2 beta homolog)
- TRIB1 (tribbles pseudokinase 1)
- UGP2 (UDP-glucose pyrophosphorylase 2)
- XPO5 (exportin 5)
- YLPM1 (YLP motif containing 1)
- YTHDF1 (YTH N6-methyladenosine RNA binding protein F1)

Targets supported by AGO-IP, HITS-CLIP, Luciferase Reporter Assay, qPCR (2):
NCOR2, PARK7

Targets supported by AGO-IP, HITS-CLIP, Microarrays (5):
FOXM1, HMGB2, STC2, TERF2IP, YAP1

Targets supported by AGO-IP, HITS-CLIP, PAR-CLIP (3):
- JUP (junction plakoglobin)
- GPRC5A (G protein-coupled receptor class C group 5 member A)
- PSMD2 (proteasome 26S subunit ubiquitin receptor, non-ATPase 2)

Targets supported by AGO-IP, Luciferase Reporter Assay, Microarrays, qPCR (1):
HRAS

Targets supported by AGO-IP, Luciferase Reporter Assay, qPCR (1):
KLK2

Targets supported by AGO-IP, Microarrays (17):
MTHFD2, CDK1, NCOA4, MT1F, CHCHD3, CCNB2, FEN1, PSMB8, CCNB1, CDC20, NUSAP1, PEA15, RPL26L1, CKLF, RAD51C, CRELD2, ECT2

Targets supported by AGO-IP, Microarrays, PAR-CLIP (1):
ASNS

Targets supported by AGO-IP, PAR-CLIP (16):
CREB1 AZIN1 CTSC PDCL PSMD1 SUMO3 SUPT16H DCBLD2 DDX47 PDLIM1 CACYBP AURKA PRELID1 POLR2B RAB11A AAMP

Targets supported by AGO-IP, PAR-CLIP, Western Blot, qPCR (1):
- CCN1 (cellular communication network factor 1)

Targets supported by AGO-IP, Western Blot, qPCR (1):
CCN2

Targets supported by Chimeric fragments (1):
- PAK2 (p21 (RAC1) activated kinase 2)

Targets supported by HITS-CLIP (1668):
CPA1, DTX3, ARPC1B, RBPJ, STAU1, SKP1, BRWD1, CNOT2, PRPF4, NCOA3, MLF2, SLC25A17, DDX60L, ENSG00000173867, HECTD4, RRBP1, TBCC, SPRED1, PRDM4, PTAR1, NUP214, HUS1, SLC36A1, VCPIP1, INTS9,
APLP2, MYO1E, FBH1, ENSG00000256950, TASOR, B3GALT1, SFN, ABCE1, STXBP1, PTPN3, PPIP5K1, DCAF1, SRSF4, POLD1, KLF3, ANKRD27, DOCK4, SETBP1, ASTE1, TRIM4, PRKAG2, STUB1, PDS5A, ENSG00000255872, CLPTM1,
IFT54, THAP4, MAST2, HNRNPA1L2, LTAP1, TUBGCP6, DENND4C, ENSG00000290315, SEPTIN6, ENSG00000198211, CSF1, SAMD9, EHHADH, KPNB1, SORT1, FZD6, DIAPH2, TTC4, MAP3K1, SEPTIN11, ENSG00000272772, LRP5, DDX42, MRPL38, USP11,
AP2M1, SH3BP4, FKTN, PPM1A, AFF4, ARHGAP11A-SCG5, MTFR1L, GID8, TRIM45, FAF2, SSRP1, ZHX1, APH1A, RAPGEF2, URB1, DCTN1, MRPL15, CDK17, PALM2AKAP2, HDAC3, IKZF2, BUB3, ST8SIA5, NBEA, LY6G5B,
ENY2, CDC34, ACVR2B, ATXN2L, PLXNB2, BCL9, CIPC, NARF, MAP7, ABI2, ZMYM4, OSBPL11, MADD, SUCLG1, DDX1, FGF2, PSMA4, PCDHGB7, PHIP, VPS35L, SORL1, MMS19, RAB10, HDHD3, FBXL17,
ANAPC7, CEBPZ, FRMD6, PRP4K, ZBTB20, PIKFYVE, USH1G, SEC31A, NUAK1, LOXL2, CALCOCO2, MPHOSPH10, CTSA, KCNN4, UBR3, TADA2B, MATN2, CDH3, STX3, GUCY1A2, ERCC6L2, TNRC6B, NUP107, SKIDA1, ACADSB,
DNM1L, LUZP1, NEFM, TUT7, METAP2, MFF, SLC22A15, PPM1D, PTPN1, UBE2E2, SPECC1L-ADORA2A, HTRA1, AGPS, EDF1, SVIL, RPH3AL, STT3B, SELENOT, DLC1, PSMC4, TMED8, ABCC4, STEAP4, TWF2, R3HDM1,
ZZZ3, PUM1, IFT57, FAM174C, NHS, TTI1, PRDX5, NCAPD3, ABI1, APPL1, GTF3C5, APBB2, RGS3, CHD6, TPM4, UTP20, LRRC8E, PLK4, NRP1, WDR73, NAV1, MARCKS, IVD, TLCD5, MED25,
SLC7A6, TRIM35, DOCK5, NOP58, NRCAM, ZFP36, BRD8, CHD7, SNX3, PDK3, CNN3, KANK1, HNRNPH3, TMEM38B, DOCK6, NETO2, CARMIL1, RPL13A, NR2F1, MCM3AP, HASPIN, SOD1, FAM193B, SPOPL, HYOU1,
ITGA5, VPS13B, TAF11, CRTAP, PXK, BCL2L2, GSK3B, LSM14A, PPP1R12C, TRMT2B, CISD3, IGF2BP3, TYW5, USP13, TET1, B4GALT2, SEMA4C, ATF6B, U2SURP, IPO9, TMEM60, MYO18A, CEP350, RAD21, EGLN2,
MYRF, ITM2A, UACA, RNF213, RBMS1, FZD3, RPN2, WRNIP1, SREBF1, SIK3, SULF2, SERINC1, NUP160, DNAJC10, SF3B3, SPTY2D1, LSG1, ISY1-RAB43, ARFIP1, PIP4K2B, ENSG00000285897, NDUFV1, COL6A3, NCK1, SNAP29,
PPAT, RBM14, FAT4, S100A2, EIF4B, HELZ, SUZ12, ABHD2, UGGT1, HCFC1, FOXJ3, PCBP1, BPNT1, MID1, FZD2, MDM4, USP7, PITPNB, MPHOSPH9, GPATCH8, MEST, UAP1, MED13L, LRRC28, VAV2,
PDLIM7, ENSG00000285953, TTC9C, TRRAP, CSTPP1, NWD2, GET3, MLLT3, VPS53, KCTD3, POMK, MMAA, CDK13, SGMS1, NFAT5, GPATCH2L, SRSF3, SRGAP2, TNFRSF21, PDE7A, CRAMP1, KDM5C, TBC1D20, DOT1L, TMEM131,
USP9Y, HNRNPA1, MOV10, ADD1, ASCC3, TAF15, BLVRB, ENSG00000288698, SLC20A2, CNKSR3, IGSF3, GREB1, LMNB1, TBC1D9B, DBNL, LUC7L3, TRAF2, KIF21A, AKAP6, RPEL1, INSR, CCDC71, PLAT, NOTCH3, PABPC1,
PPP2R1B, LRP12, H2BC21, STRN4, DHX36, SRSF5, UNC5D, CLSPN, RRN3, B4GALT6, VDR, NLGN4X, NFX1, POGLUT3, ZFP64, UBE2Q1, SLC25A25, GAREM1, ESYT2, NRARP, TCF12, ABT1, MCF2L, TUBA1A, KDM4B,
ACLY, GBF1, HNRNPH2, ZMYND11, KCND3, BCR, MAP2K3, TPI1, ENSG00000288894, SLC25A23, CCNJ, NOL4L, NCAN, MYO5B, DDX5, PPIP5K2, MAP1A, CTTNBP2, PRRC2B, NNT, TOR1AIP2, OGDH, PSMB3, DTNA, EGR1,
PRPF38A, PPM1E, DHX8, ST6GAL2, PWWP2B, PTK2, SRRM2, FAM114A1, ANKHD1, WDR33, KIF5B, BTBD1, ZNF687, MGA, ENSG00000286239, NUP93, SOS2, TRIP12, ABCC8, ADGRB3, NLGN4Y, ZNF148, PSMD10, PREPL, PHF8,
TBCE, ZER1, GOLGA5, ENTPD4, TEX2, GRHL1, PSMA7, DYNC2H1, ARPC4, ABCB7, PCDHGC3, ATP6V0D1, TPR, SRP72, ENSG00000289517, SHB, POMT1, RBM23, ACAP2, RNPEPL1, KRT80, PARP14, DSEL, ZNF608, CLIC1,
TLL1, PIEZO1, LIMA1, MINDY2, MET, EPPK1, MTDH, STMN2, SET, LRPPRC, MYO5A, MTMR4, ZC3H18, CALM3, MED13, TMX2-CTNND1, GNE, PHF23, CTNNB1, E2F3, LSS, FARP1, PMS2, TBC1D2B, NSFL1C,
ENSG00000258466, PACSIN2, TNXB, PARD3, PRKAR2A, PLCD3, PPME1, RTKN2, DOP1A, ENSG00000285505, ENSG00000273217, ZNF710, SP4, SLC30A7, ULK2, MLEC, MGME1, MATR3, ZNF281, STT3A, HSPBP1, SLC6A6, SNX5, MED10, TCF7L2,
MAN2B1, ENSG00000250644, OST4, LRATD2, CSTF3, TP53INP2, RBPMS2, TACC2, SLF2, EPHA4, GON7, NPM1, AFG1L, PRLR, CCDC50, DOCK9, PRRC2A, DLG3, BAHCC1, MAP3K13, EDC3, SEC23B, ZSWIM6, FAM117B, NUP210L,
CDK9, ZC3H7A, CANX, PDE1A, IQGAP1, MLLT10, BEX3, CENPF, IL6ST, LIFR, XRN1, GBE1, ANXA1, DPYSL2, CASC3, TMX4, ABCG1, ADPRS, USP34, ATP2B2, C11orf86, HNRNPUL2-BSCL2, ZBTB18, TMEM144, JDP2,
RAI1, ANGPTL2, ANKIB1, GYS1, TMED7, TOP2B, CTNND1, TRPS1, TATDN2, ADH5, EPS8, TDP2, IGF1R, XPOT, CMBL, PLEKHH1, PFKFB4, TTYH3, ODF2, MAN2A1, PLBD2, HPS5, SSH1, GPS1, RBBP6,
NRXN1, BOP1, ESF1, ENSG00000284431, LMTK2, ENSG00000258064, ATP8A2, AAK1, FZR1, USP25, NFATC3, RAB30, TMOD3, QKI, ITPRID2, HLTF, FNDC5, RAB11FIP2, OPA1, ZNF134, UBE4B, SLC35F6, LRBA, ETFDH, PSMC3IP,
TBC1D31, AGRN, ALG13, NEK6, GOT2, ELAPOR2, PTGR2, RPS5, PALS2, SLC38A7, TENT4A, PSMD12, TTC28, PPP1R13B, ANPEP, MMD, SMARCA5, MGRN1, PPP1R3B, UQCRC2, TRPM7, TBC1D9, OSBPL10, CDK10, MT-CO3,
UBR2, CRTC2, NCAM2, SAMD4B, PTP4A1, ACSS2, MRTFA, UBE3A, PRKD3, UBP1, BICRAL, TMCC1, HDGFL3, TSPYL4, PLCG1, RPS10-NUDT3, ALPL, PDIA6, PTPRZ1, NDE1, LOC128125822, CTSL, P4HB, ZBTB7B, KIDINS220,
GABPB1, NDUFS1, CROT, MLLT1, ISY1, NYAP2, FSTL1, AP1AR, RCN2, CUL4B, NUP58, ENSG00000285982, PPP4R3A, INCENP, FNDC3A, ETNK1, PTDSS1, DCX, VRK1, ARHGAP11A, CFLAR, GFPT1, IDI1, BRF1, PSMD9,
ATP11B, EMP2, TKT, EPB41L2, MSL1, NEMF, STRAP, ROBO1, RAB2A, RFX7, RNF41, ARAP2, CTNNAL1, DNAJA1, SLC39A3, TMEM43, MROH7-TTC4, PTBP3, LONP2, DCAF7, TOB2, PMF1, HSPA1B, CERCAM, GALNT1,
TNKS2, ANKHD1-EIF4EBP3, EML5, LBHD1, N4BP2, SMARCE1, USPL1, PPWD1, ARHGAP35, CNOT12, LRRC41, ERCC6, GPC1, CPEB1, PNP, NUTF2, HK1, PTPN4, HDGFL2, ATP2B1, TLE1, RPUSD2, SMURF1, HOOK1, VWA8,
KARS1, GPX4, KRIT1, TRIM59-IFT80, MED24, RHPN1, PPP4R1, ACAD9, BEND3, MYL12B, DUSP3, BCAS3, AFDN, PET117, KDSR, TET3, COL12A1, PTPRD, BLTP3A, PDCD6IP, SRSF2, EPHA7, CCNK, ACVR1, NEK3,
MAT2A, SIX4, SEC24D, ENSG00000285542, LAMB1, DUSP1, ENSG00000258311, NTAQ1, SNRNP70, CLASP1, TPP2, SENP3, TLN2, FOXP4, SOX11, ENSG00000273167, F3, RTN3, MMP16, FBXO30, CAMTA2, PDIA4, RABGAP1L, NUDT21, CAPG,
PKD2, MTHFD1, B3GAT1, ACIN1, THRB, TGM2, EP300, TNC, ACAT1, TRIB2, NADK2, AP4E1, TAPT1, FUCA2, PDZD8, TGFBRAP1, ODAD3, SRRM1, TMEM245, JAZF1, CANT1, KTN1, EEF1A2, SLC20A1, SYAP1,
TSC2, QDPR, HSPA4L, ZC3H12C, CCT4, SDC3, HIF1AN, UBAP2L, ACAA2, CFDP1, PDGFA, ENSG00000285245, AP1B1, TASOR2, RBMXL1, TRAF4, ARPC3, PTPRG, ENSG00000288520, GFM1, MRFAP1, BTBD7, TGFBR2, FMNL2, USP32,
MYO9A, SPIDR, SCN8A, GLUD1, RAB18, PTPN14, SPAG9, GPM6A, INPP4B, NCS1, ATAD2B, VPS35, ZBTB5, ALKBH1, ANKRD1, BAG5, SOWAHC, ORC3, SUPT5H, TRIM37, NAXE, BDH1, TMF1, NPAT, AK4,
PREX1, DORIP1, IGLON5, TFPI2, SERF2, BRPF3, ARIH2, ZNF512B, PANK3, NF1, DPYSL5, PHF14, RAB4B-EGLN2, RIF1, KLHL18, TXNDC17, LYPD6, H1-10, SART3, PLPPR4, AP1M1, SERINC3, ANKRD11, CMTM4, VANGL1,
DCAF12, SMC1B, RPL26, IDS, CPSF4, PANK2, MYH10, WDR13, NAIF1, SLC25A45, EMSY, PRKCE, TRMT1L, STARD9, ARF6, CSMD2, ENSG00000261147, TRIP10, DLG2, ABHD3, FUBP1, YWHAQ, GDAP2, UBE2Z, FEM1B,
UBR4, ABCA1, PAICS, WDR46, NASP, PHACTR2, EXOC3, GRK5, LENG8, TMEM109, SERBP1, SUSD1, DHX35, GRHL2, RAB6A, MDN1, ESRP2, ABL1, SENP6, ARID4A, CDK5RAP2, CCDC171, COL6A2, RARA, SLC25A5,
BCORL1, RPL41, NAA50, MTCL1, POLDIP3, FOXN3, GGT1, WDR20, MLPH, PRRG3, TIMELESS, THADA, SLC71A2, RBM10, STN1, UBE2H, DCLRE1B, USP28, PAM, SEL1L, TGFBR3, TOMM34, LCOR, SHROOM3, STK10,
SPIN1, GLDC, ENSG00000258529, NYAP1, KDM4C, LPCAT2, ZNF410, LONRF2, CHERP, DLST, MOGS, PTPRF, LRRC8B, PRORP, NUP85, HIPK2, CHUK, SLC19A2, TCP1, PAK1, DTYMK, G3BP2, ZNF236, NOSIP, ENSG00000256646,
DCUN1D3, RNF139, ANKZF1, GOLT1B, ANXA2, RFX1, NSD1, NUCKS1, MDH1, PEAK1, CHST15, MBD5, EHF, POGK, DBF4, SSU72, NUP153, NBEAL1, EID1, SMG5, ENSG00000267261, KMT2A, PACS1, COQ7, CCT6A,
RUVBL2, SHTN1, TAF10, KYAT3, PECR, FRAS1, PPP3CA, TMSB10, KIF13A, NCOR1, DEPTOR, EIF2S3B, RAF1, PLEKHM2, PMPCA, ENSG00000111780, HEATR1, LIN7C, ATP6V1G2-DDX39B, XRCC6, FRS2, PSMC3, GPD2, ZNF407, BAMBI,
RAC1, USP1, SFMBT1, ENSG00000249141, RGS6, SETD6, WRN, AGPAT3, SENP3-EIF4A1, STAT1, CABLES1, KIF3B, EIF2AK3, FBL, TANC2, VPS41, RPS17, EFR3A, NR2F2, RBM12, MRGBP, AARS2, SLC4A8, SF3A3, DDX6,
NARS1, RPL37, NBEAL2, PRPF19, HIPK3, ARHGEF5, SF3A1, COG8, SUPT4H1, PSMA5, TTC3, DET1, ENSG00000271949, DYRK1A, CHD9, ENSG00000288725, TNRC6C, ERC2, MSANTD3-TMEFF1, PEBP1, PC, ZCCHC3, SIN3B, ARPC1A, FBXO42,
MAP3K7, DUSP5, SLC7A8, PRKCSH, ADSL, FAM76A, GMPS, CEP170B, SGIP1, UTP15, HOXA11, NIF3L1, TM9SF3, CBX5, SLBP, CHD2, RFC3, EIF5B, NACC2, ENSG00000269590, HECW2, TMEM243, VAV3, ATP6V1D, HK2,
EFEMP1, ATP1A3, ZBTB34, SLC2A1, MCMBP, BCOR, EXOSC5, ARHGAP21, SOAT1, WWC1, TOLLIP, CYB561, B4GALT5, ABCC1, OTX1, DRC1, NCOA6, SNRPD2, DNA2, SMCR8, FAM149B1, SRRT, NEO1, PCDHGA12, COG5,
EPN1, PSMA3, VPS13D, RLF, NCOA1, RCHY1, AGFG2, FAABTP, EIF2S3, FCHO2, DCHS1, WDR70, DNAJC6, ATP5MF-PTCD1, CAP2, ENSG00000173366, TARS2, ITSN1, ASB7, PPA2, TRAPPC9, SYTL2, TLN1, RAB5B, RNF19A,
ZEB2, IRF2BPL, TJP1, SETD5, SIAH1, SPECC1, FOXO1, ENSG00000258653, EP400, ZYX, AHCY, SNX27, P3H1, SORBS2, ST6GALNAC6-1, LIMK2, NPLOC4, DERL1, AMD1, CRY2, GLG1, TGOLN2, SLAIN2, BAZ2B, TM7SF2,
WDR6, BDP1, NT5C2, CDCA4, THOC2, ENSG00000254692, USF2, CPD, TXNRD1, GSPT2, SNX9, DDX3X, ARMC8, FOXF2, SCRN3, SYNE2, HMBS, CC2D1A, TNPO1, ABCC9, ENSG00000241489, NIPAL3, MAP1B, KIF1B, ITGAV,
BAZ2A, MAP4K3, MYO10, DPY19L1, MTA1, MOB4, PKP4, CUEDC1, PPM1H, AIF1L, GPX7, ENSG00000272410, PFKL, DDX52, KDM1A, NOC3L, ZBTB11, ZFHX3, PLCL1, NCKAP5L, MIDN, DEF8, DST, GNAS, RPS6KA1,
ARHGAP45, ATP6V0A2, RNF103, SCG5, KDM5B, TEX264, C11orf98, HEATR5A, PI4KA, CHMP3, TNFAIP3, EIF2AK4, ZCRB1, PHLDA1, FAM171B, PPP4R2, FMNL3, NOTCH1, ARPC4-TTLL3, EFL1, EDN1, GMDS, INTS6, PIP5KL1, CNOT6,
NUP188, PPP6R3, FMR1, XIAP, INO80D, ARIH1, DMTN, SPECC1L, HSPA14, ST3GAL1, GLE1, KRAS, CRTC3, ASTN1, ENSG00000275674, CD59, SALL4, INPPL1, CLOCK, PAK3, SLC25A24, HGS, EIF4G2, STK38, LIPA,
MIEN1, POLA1, ENSG00000261717, HYAL3, SRSF10, SV2A, ZNF304, MYBBP1A, HPS6, PTGES3, AIFM2, FKBP4, PGAP3, ZCCHC14, FHIP2A, SLC33A1, IMPACT, USP24, USB1, ENSG00000141979, CDC27, PAQR3, HSPD1, RAB11FIP4, TCERG1,
ARHGAP42, KIF16B, POFUT2, ZC3H7B, HNRNPM, PPP1R10, KAT8, PPP2R5E, QRICH1, ARHGAP20, NR3C1, DRC4, BCAR1, SQLE, GCC2, RNASET2, NMT1, RPL10A, WBP11, CELSR2, DNAJA4, MYCBP2, SYT4, MYO1C, TMTC1,
EIF4A3, ENO2, EXOC8, GON4L, PGK1, DDR1, ARL3, MRPL3, RTF1, RPIA, RANBP2, BUD23, RHOV, OCRL, NEK2, GTPBP3, GSPT1, ARPC2, CDC123, PPP4R3B, ARF1, DDX20, RCBTB1, TNIP1, LIN7B,
DNAJA2, SEC62, DARS1, ZC3H14, RALGPS2, MCPH1, AUTS2, KMT2C, ENSG00000261732, INTS2, CLIC3, LRP8, SMC5, ATM, SCD, SAFB, MSL2, SPATA13, PGPEP1, GLO1, DNAJB2, MBTD1, URB2, NDUFB11, CCT2,
TMC6, RP2, PIN4, STRBP, KHDC4, ASH1L, ATL2, KIF1A, ARRB2, TUBG2, ENSG00000285827, CFTR, PAPSS1, FAM168A, RALGDS, ZNF445, CRIM1, ATL1, PGAP1, BIVM-ERCC5, MKLN1, CNOT4, SEMA3C, CCNT1, USP47,
ELAC2, AVL9, SBDS, ZNF776, DMD, FOXN2, BUB1, GATC, GRAMD1B, HOMER1, CNIH1, ITGA1, DOCK1, TRMT2A, RAPGEF6, UMPS, BRD4, SMARCA4, NIN, SPTSSB, ENSG00000285238, HIF1A, ELOVL6, IARS1, OSBPL9,
REEP5, BRD7, USP33, RBM33, CDH1, NECAP1, CELF1, ESYT1, RNF113A, SUPT20H, PSMB2, MBD6, KIF21B, RSRC2, PDE12, SLX4, NBR1, TLE5, ZNF646, ST6GALNAC6, KIAA0586, SLC16A6, MED14, ADAR, WBP2,
SPTAN1, RNF103-CHMP3, ACO2, RPL7, TMPO, TACSTD2, SLK, GOLM1, IREB2, CTSD, SPATS2L, VPS13A, CDK19, CC2D1B, SIKE1, ESR1, GRN, PSMD4, PXN, ALMS1, ITGAE, AMBRA1, HMCN1, DLAT, MARCKSL1,
RNF24, EHD2, ARHGAP28, PWWP2A, RTCB, ACADS, DDX50, CAMSAP1, CDC14A, SMC1A, MYO6, ATIC, HMG20A, DUSP7, ENSG00000289027, BTD, GOPC, TONSL, OGT, ENSG00000266997, WASHC4, MTF2, NT5DC1, GEMIN5, PHLDB1,
KBTBD2, FSTL4, ING4, LXN, RSAD1, LRRC8A, CUL1, TRIM28, ERCC5, OAZ2, ZFHX2, CDK16, NADSYN1, RPL13, CCT7, RGMB, NIPBL, PER2, LSR, RBM15B, MAGI3, IMMT, SGSM1, VEZF1, VANGL2,
ARHGAP11B, TLK1, CDH11, SPTLC2, TSC22D1, CEP68, SLMAP, ALDH3B2, LPIN2, TMEFF1, GPRASP1, MPHOSPH8, FAM107B, ZNF326, BLOC1S1, FUS, ALDH6A1, ENSG00000288710, DMAP1, ZNF736, HMGN2, MAVS, ANKRD50, IFRD2, LARS1,
UBFD1, ARHGEF11, RPS10, AFF1, ATXN1L, KAT14, NUMA1, PLEKHG3, NAA15, CYTH3, PAPOLA, CABIN1, TCF3, HMGCS1, DROSHA, PNPLA4, VAMP3, HDLBP, PALS1, MICU1, SSR2, ZNF431, ARNT2, EIF3D, MEF2C,
DNAJC18, TIMM17A, CEACAM6, ZDHHC6, BAZ1A, PNLIP, CYFIP1, DHX40, NELL2, CBX2, EXOSC2, ARHGAP10, CHMP4A, ADCY1, LANCL2, DCAF5, GLI3, CTDP1, SLC5A3, BMPR2, UPF1, MYOF, SNRNP40, ACOT7, SON,
TRPT1, SDF4, NGRN, PHF3, ZMYND8, C1QBP, ACSL4, JAK2, OPRD1, EIF4G3, AGPAT5, PMEPA1, CHMP7, GTF2F2, RBM28, ANKRD46, GAPDH, ENSG00000264058, HSPE1-MOB4, PATL1, TBCD, RIOX1, ERBIN, CHIC1, ADD3,
ARHGEF12, RND1, ERAP1, ZNF367, SCYL1, FOXF1, RALGAPA2, SLC35E1, DHX37, ENPP1, SNRNP200, TEX10, MID1IP1, PCBP2, PCYOX1, INTS10, LDLR, HNRNPA3, ADCY6, TEAD1, FHL1, PRKAG1, GNB2, TPST1, POMT2,
SH3BGRL3, MAPK8IP3, CDCP1, CSPP1, CRYBG3, CLUH, ASAH1, GDI1, PPL, CEP250, TMEM267, MARS1, GTF3C2, VPS39, BOD1L1, FBXO34, SMARCA2, HNRNPF

Targets supported by HITS-CLIP, Luciferase Reporter Assay (6):
E2F5, ERBB3, MED1, PTPRM, VEGFA, YES1

Targets supported by HITS-CLIP, Microarrays (71):
TRAM1 RACGAP1 CYTH2 BICC1 GANAB CHEK1 DESI2 NCAPG2 TARBP2 TRAK2 FERMT2 VASN BAG6 TOP2A ZXDC PTPRK KIF2C CENPE TNIP2 KIF20A GPSM2 RECQL4 LRRC8D BUD31 NT5DC2
CRYBG1 MDC1 SLC1A5 CDC25B PHGDH PSRC1 VTI1B KIFC1 HSPA13 RAB8A VIM CDKN3 SPG11 NUCB2 GPAT4 SLC31A1 RAB5C AURKB LONP1 SDC4 SMC4 SQSTM1 TIMCC SEPHS2 TFAP2C
HABP4 NIBAN1 RRM1 STIL RNF144A NQO1 PYGB PSMD8 ATRX ANKRD52 TMSB4X BIRC5 DDIT3 ARHGAP29 XBP1 ALG9 BTG3 NCAPD2 MARF1 STMN1 CPE

Targets supported by HITS-CLIP, Microarrays, PAR-CLIP (11):
CCND1, CKS2, GINS1, MCM6, MKI67, PTPRJ, SARS1, SEMA7A, SLC9D1, THBS1, YWHAB

Targets supported by HITS-CLIP, PAR-CLIP (259):
QARS1, ACTN1, EFCAB14, MYL6, PLEC, ELL2, LAMP1, RC3H2, CALM2, KIF1C, STK38L, DIAPH1, HSP90AA1, LAMC1, DDX39B, RCC2, NUP98, HUWE1, PUM2, FBXO11, POLR1A, DSP, DUSP4, MARCHF9, GNPTAB,
SBNO1, ARMC9, SELENON, DICER1, ASXL1, KIRREL1, NOTCH2, TTC17, RRP1B, OGFRL1, HP1BP3, LARP1, HSPH1, HNRNPDL, FAM91A1, NARS2, IPO7, KLHL15, KIF20B, TUBB4B, PRRC2C, WAPL, ILF2, ATXN7L3, POGZ,
LPCAT1, AP1G1, RLIM, H4C2, MYH9, ANP32B, RPS6KB1, ACACA, BCAP31, GCN1, PHC2, TUBGCP4, KMT2D, TUBG1, SNPH, ENO1, ZC3H4, PSMD14, ASAP1, ZSWIM8, UCK2, GATAD2B, CTDSPL2, SLC35F2, DPAGT1,
DDOST, ATP2A2, CREBBP, SF3B2, PRPF8, CDK12, DLG5, UBR5, CKAP5, TRIO, ECE1, ERCC3, COPA, SSH2, CLTC, CTCF, ELF2, TRIM23, CHD4, CLIC4, NUFIP2, CALM1, COX7B, CWC22, ARF4,
ZFR, GAPVD1, HERC4, WDFY1, NIBAN2, PURA, EEF2K, TAF8, RALGAPB, EIF4A1, FKBP1C, RIPK1, LMNA, OSBP, RBSN, HNRNPA2B1, MACF1, FLNB, DSTYK, RPL19, NFE2L1, PRKDC, COPZ1, MBTPS1, PLAU,
ALDH1A3, BCAR3, ITPR3, SIPA1L1, ATG3, HSP90AB1, FBXW7, PAFAH1B1, DHX9, PALLD, DYNC1H1, UTRN, ENSG00000284292, SS18, ARL6IP5, ARID1A, PLXNA1, RBM39, HECTD1, IPMK, SMG1, ILF3, RPS14, CIT, ENSG00000260836,
ATF7IP, HSP90B1, COPB2, ABCF1, FAT1, DDHD1, NOP56, MTPN, PEG10, UBE3C, LMNB2, EIF4G1, BHLHE40, OS9, CALR, CHD3, SMARCC1, ALDH7A1, SLC7A5, MTCL2, HSPA8, XPO7, MINK1, ELOC, GOLGB1,
CTNNBL1, CDC42BPB, RPL31, NME1, SMG7, ETF1, CSDE1, ATXN7L3B, PNN, LRRC59, EI24, S100A6, TAOK1, RPL38, RTF2, MIER3, CCT5, RNPEP, LNPEP, AGAP1, GNAI2, IGF2BP2, PPM1G, PSMA2, SRSF9,
OTUD7B, PGM1, NUP210, PSIP1, SETD1B, CLIP1, HNRNPR, HIPK1, BLTP1, KDELR1, HNRNPUL2, BLTP2, MPRIP, RUSC2, ASXL2, STIP1, FLNA, NFIC, NRDC, PLIN3, SPTBN1, MSI2, ATP1A1, ATP5F1B, AHSA1,
CD44, TOP1, GNA13, PCNX1, EIF3J, LAMB3, AP3D1, PLCB3, NET1, SP1, ERC1, HNRNPD, CSNK2A3, ELF1, RBBP7, VMP1, APMAP, DDX41, GOLGA4, EIF4A2, AGO2, TUBB, SPATA2, UQCRB, S100A10,
BAZ1B, SPEN, FST, RPN1, PHB1, PGRMC1, EZR, ACTN4, ANKRD17

Targets supported by HITS-CLIP, Western Blot (1):
AKT1

Targets supported by HITS-CLIP, Western Blot, qPCR (1):
- PTEN (phosphatase and tensin homolog)

Targets supported by Luciferase Reporter Assay (3):
- ESRRG (estrogen related receptor gamma)
- SRC (SRC proto-oncogene, non-receptor tyrosine kinase)
- ZEB1 (zinc finger E-box binding homeobox 1)

Targets supported by Luciferase Reporter Assay, Microarrays (1):
E2F1

Targets supported by Luciferase Reporter Assay, Western Blot, qPCR (1):
KCNJ10

Targets supported by Microarrays (315):
RNF170, ZNF382, CHAF1A, CEP55, LRPAP1, RRM2, CDC25A, ZWINT, CTSV, HJURP, CBLL2, THAP12, SLC7A11, CDT1, MGAT4A, MCM7, KIF18B, WARS1, TRIP13, CARS1, RPA3, PRC1, CLDN1, NABP2, THAP10,
CHN1, CDKN2C, PSAT1, SERPINE1, MYBL2, THYN1, APOBEC3B, LYN, NRN1, DSN1, EXOSC8, GCHFR, ERCC6L, SYNPR, MAD1L1, CHEK2, TROAP, CCNA2, WEE1, ESPL1, CEBPB, ATAD2, SPAG5, HMGB3, MNS1,
CKS1B, SLC6A9, CDCA3, SPAG1, LINC03043, MGAT4B, SERPINE2, MYBL1, SLC25A1, MCM10, RMI1, BIRC3, ADAT1, REXO5, FBXO5, PDE6C, XPC, POLQ, NR4A2, SMTN, ACAD8, COBLL1, DRAM1, PBK, RFC4,
RAD51AP1, PLXDC2, MICAL2, EEIG1, KLF11, HMOX1, PIMREG, FN3KRP, MIS18A, SERPIND1, FANCI, TAS2R39, TMEM140, CCNE2, SLC1A4, ASF1B, ENTPD3, PCBD1, CHAF1B, TDP1, SAV1, AGK, TTK, PDE5A, RNF167,
POLA2, ZBED1, TIPIN, SMCO4, ALDH2, MT2A, PLK1, IRGC, CFH, GGH, EIF4EBP1, DMBT1, WDR49, ZNF48, ARHGAP19, IFI35, HOXC8, PHF11, PRIM1, CHAC1, LIPK, IDH2, WSB2, LPAR4, LYPD6B,
LSM2, S100P, ASPM, MRPS7, CDC25C, BEX4, MT1HL1, IL17RB, DNAJC9, LARP6, POLR2I, SERPINA3, NUPR1, DUS1L, KIF4A, CEBPG, LIG1, CTSO, DIO3, RBBP8, NCAPH, MAPRE3, NCAPG, PCK2, KIF15,
IL11, TRIM16, DNMT1, DTL, MCM5, PTPN20, CDC45, DEPDC1, NEIL3, VPS16, SH3PXD2B, WIPI1, IL6, HCAR2, DLGAP5, ANAPC15, INSIG1, PTPRR, STIMATE, ATP2C2, GINS2, LRP3, HAX1, POLE2, REEP4,
SLC25A15, LTF, CCDC15, CDK2AP2, ADISSP, HECTD3, KIF11, LSM5, LIPH, CDCA8, PRSS23, HOPX, YPEL1, MOCOS, XCL2, TK1, KCNT2, HELLS, RFXANK, MCM2, OR13C4, RNF182, SHCBP1, FSHR, SPDL1,
CUZD1, IGBP1, RASSF1, GINS4, SLC4A4, YRDC, PARP2, TRAIP, CHMP2B, PKMYT1, DCPS, TRIB3, SHISA2, OR2M5, CENPM, TTLL7, GBP2, SULT1A2, GTF3A, TAPBPL, GMNN, ANG, MAP7D1, NDC1, RRAGD,
NMU, PKN1, MALL, MT1X, CBR3, CENPU, KIF14, YWHAH, WRAP53, MELK, RFC2, EXO1, UBE2S, DHRS3, SCN5A, STXBP3, BRCA1, CEP57, B3GALT5-AS1, SMC2, OIP5, LRIG1, SCML2, NUP62CL, PCDHA6,
BDNF, LHX2, GLIS3, PLAAT3, SHMT2, NEU1, GTPBP2, EZH2, AICDA, KNTC1, SPC25, MCM3, ACD, FXN, KDELR3, MOXD1, GABRD, PTTG1, UBE2C, TMEM106C, FGF13, BUB1B, CCNA1, SIAH2, NNMT,
NDC80, TCEA1, YKT6, RNASEH2A, PARPBP, GPNMB, MICALL1, TIMM10, MLST8, PIH1D1, MT1H, TEDC2, R3HCC1, LGALS3BP, ORC6, GRB10, SLC14A1, DONSON, CDC6, TDRD7, DENND1A, RFC5, NUDT1, KAT2B, SLC12A1,
CCPG1, ASCC2, FANCG, WASHC3, NOS3, HMMR, KIF13B, MRPL23, FOS, CMKLR1, ADORA2B, CLN6, KLHDC10, B4GALT4, ESRP1

Targets supported by Microarrays, PAR-CLIP (21):
ATF4, SLC3A2, KPNA2, MYO19, MKNK2, GARS1, GXYLT1, NELFB, KEAP1, PRELID3B, CXCL1, RAB15, KLHL2, RPS6KB2, TACC3, PCNA, CBX6, TPX2, CCNG1, ANP32E, LRP10

Targets supported by PAR-CLIP (441):
AARS1, ABCA2, ABHD12, ABHD14B, ACTG1, ACTG2, ADGB, ADGRA3, ADNP, AHNAK, AK2, ALDH3A1, ALG3, AMDHD1, AMFR, AMOTL2, ANK2, ANP32A, ANXA5, APP, ARHGAP23, ARHGDIA, ARHGEF18, ARID1B, ARID2,
ARPP19, ARRB1, ATG7, ATP5PD, AUP1, AURKAIP1, BACE2, BAD, BAG3, BCL2L1, BCL2L11, BCL3, BCL9L, BICD2, BRD2, C2CD3, C6orf62, CACNA2D3, CAPN1, CAPRIN1, CAPZA1, CASKIN2, CASP7, CASP8, CCAR2,
CCDC88C, CCNL1, CCT3, CCT8, CCZ1, CD2AP, CD55, CDC50B, CDC5L, CDC73, CDH18, CDH23, CDIPT, CDK4, CDKN1B, CENPB, CFL1, CHM, CHPF2, CHTF8, CNBP, CNNM2, CNOT1, COL6A1, COPE,
COQ10B, COX5B, COXFA4, CPSF7, CS, CSNK1D, CSTF2T, CTBP2, CTU2, CYB5R5, DAZAP2, DCAF8, DDX21, DDX23, DGKD, DHX30, DIDO1, DLGAP2, DNAJC11, DOCK7, DRAP1, DVL1, DYNLL2, EDARADD, EEF1D,
EEF2, EFHD2, EIF1, EIF1AX, EIF2S2, EIF3A, EIF3H, EIF4E, EIF5, ENSG00000285404, EPB41L1, EPG5, EPHA2, EPHB4, ESRRA, EYA2, FAM32A, FASN, FASTK, FDPS, FLNC, FN1, FNTB, FTSJ3, FZD8,
GABRA1, GALNT3, GATAD2A, GGA3, GIGYF1, GMCL1, GMEB1, GOLGA3, GPC4, GPC6, GRK6, GTF3C1, H2AZ1, H2BC11, H3-5, H3C10, H3C13, H3C14, H3C15, HDAC11, HDAC2, HDGF, HERC2, HES2, HIST2H3PS2,
HNRNPAB, HNRNPL, HNRNPU, HSPA1L, HSPA5, HSPA9, HYCC2, IDH1, IFI44L, IFT38, IK, IKZF4, IL1B, ILK, IMPDH2, ING3, IP6K1, IRF4, IRS1, ITGB1, ITGB3, IWS1, JADE1, JARID2, KANK2,
KANSL1, KMT2B, KRT81, LAD1, LAMA5, LARP4B, LCP1, LDHA, LDHB, LHX4, LPIN3, LPP, LRRC14, LRRFIP1, LSM4, MAML1, MAP3K2, MARK3, MBNL1, MBNL2, MCL1, MCUB, MDH2, MEAF6, MEIOSIN,
MFSD1, MGAM2, MICALL2, MICOS13, MISP, MKRN1, MOB1A, MOSPD3, MRPL4, MRPL44, MSH2, MSN, MTF1, MTRNR2L1, MTRNR2L7, MTRNR2L8, NAA10, NAA40, NACC1, NAGK, NAT10, NCOA2, NDUFB5, NECTIN2, NES,
NFATC2IP, NFE2L2, NFKBIA, NMD3, NRBP1, NUCLEOLIN, NUDCD1, NUP42, NUP62, OAS3, OCLN, ODC1, OLFML3, PABPN1, PARP1, PAX9, PCNX3, PDCL3, PDS5B, PER1, PEX5, PFDN4, PFKP, PHF13, PHOX2A,
PI3, PIN1, PKM, PLAG1, PLPPR2, PLTP, PNMA5, PNPLA6, POFUT1, POLR2A, POLR2C, POLR2F, PPP1R2, PPP2R1A, PPP4C, PPP6R1, PPRC1, PRCC, PRDX1, PRKAA1, PRKAR1A, PRKCD, PRPF6, PSD4, PSMC1,
PSMD6, PSME3, PSPC1, PTBP1, PTGES2, PTK7, PTPRA, PTPRS, PUF60, PXDC1, PXDN, QSOX1, RAB1B, RAB5IF, RAD17, RAD54L2, RALBP1, RANBP10, RARG, RASA1, RBL2, RBM19, RBM25, REEP3, RER1,
RGP1, RHOA, RHOT2, RHOU, RIPK2, RIPOR1, RMND5A, RMP64, RNF4, RO60, RORA, RPAIN, RPL28, RPL3, RPL35, RPL37A, RPL5, RPL8, RPS12, RPS25, RSBN1L, RSKR, RTL8B, RXFP1, RXRB,
RYR3, SBF2, SCAF1, SCAF4, SCAP, SCARF1, SCO2, SDR39U1, SECISBP2, SECISBP2L, SELENOI, SENP5, SERTAD2, SERTAD4, SESN2, SETD2, SF1, SF3B6, SH3GL1, SHC1, SIPA1L3, SKIC3, SLC17A5, SLC25A20, SLC25A3,
SLC25A32, SLC27A4, SLC29A1, SLC38A2, SLC39A14, SLC39A7, SLC4A7, SLC6A8, SLC7A1, SNAP23, SNX2, SP3, SPICE1, SPINDOC, SPRY4, SQOR, SRCAP, SRSF6, SSR1, STK4, STRN3, STXBP2, SUGP2, SYMPK, SYNJ2BP,
TBL3, TCEANC2, TCHP, TG, THEMIS2, TIMM50, TLE3, TMED9, TMEM135, TMEM165, TMEM177, TMEM200A, TMEM201, TMEM44, TMEM9, TMX2, TNNT1, TNPO3, TNRC18, TNRC6A, TPM1, TPRKB, TPT1, TRANK1, TRAP1,
TRIP6, TRIR, TRPM4, TTC33, TTN, TUBA4A, TUFM, TXN2, U2AF2, UBE2L6, UBR1, UHMK1, UQCC1, USH2A, USP22, USP5, UVSSA, VCL, VCP, VIRMA, VKORC1L1, WASF2, WASL, WNT8B, XKR4,
YWHAZ, ZBTB39, ZDHHC9, ZFP91, ZFYVE26, ZHX3, ZNF121, ZNF124, ZNF165, ZNF180, ZNF280C, ZNF3, ZNF548, ZNF770, ZNRF2, ZRANB2

Targets supported by Western Blot (1):
- TP53 (tumor protein p53)

microRNA: hsa-miR-205-5p
